glycine N-benzoyltransferase activity
Homo sapiens, Gene Ontology annotations

Catalysis of the reaction: benzoyl-CoA + glycine = N-benzoylglycine + CoA + H+.

Identifier: GO:0047962
Parent terms: is a acyltransferase activity, transferring groups other than amino-acyl groups
Aspect: molecular function
Evidence codes: IBA biological aspect of ancestor; IDA direct assay; IEA electronic annotation; ISS sequence or structural similarity; TAS traceable author statement

Genes annotated directly (1):
- GLYAT (glycine-N-acyltransferase): enables, IDA PMID:22475485; TAS; IEA; ISS; 1 more
